Gene list: GOBP_RESPONSE_TO_IRON_II_ION
Species: Mus musculus
Database: MSigDB 2026.2.Mm, GO biological process
Description: response to iron(II) ion
Exact source: GO:0010040

Members (7):
Atg5, Lcn2, Snca, Lct, Becn1, Pdx1, Aco1
